ELK1 (Homo sapiens): relations recorded in MSigDB transcription factor motif sets

ELK1 controls expression of AAGAB; AAK1; AATF; ABCA1; ABCD4; ACAD11; ACBD5; ACIN1; ACKR1; ACO2; ACP2; ACTB; ACTR2; ACTR6; ACVR2A; ACYP1; ADAMTSL5; ADCY2; ADNP; ADPRM; AFG2A; AGL; AGPAT2; AIP; AK3.
ELK1 controls expression of AK4; AKAP10; AKT1S1; AKTIP; ALAD; ALDOA; ALKBH1; ANAPC4; ANKH; ANKHD1; ANKHD1-EIF4EBP3; ANKMY2; ANKRD17; ANKS1A; ANKS3; AOPEP; AP1B1; AP1M1; AP1S2; AP2S1; AP3B1; AP4E1; AP4M1; AP5M1; APBA3.
ELK1 controls expression of APEH; APTX; ARCN1; AREL1; ARF3; ARFGAP1; ARFIP1; ARFIP2; ARHGAP1; ARHGDIB; ARHGEF4; ARHGEF6; ARHGEF7; ARID4A; ARL5B; ARMC7; ARPC2; ARPC4; ASB1; ASB6; ASB8; ATAD1; ATF6B; ATG16L1; ATG5.
ELK1 controls expression of ATM; ATP13A1; ATP1B2; ATP2A2; ATP2C1; ATP5F1A; ATP5ME; ATP6V1D; ATP6V1H; ATP7A; ATP8B4; ATR; ATXN10; AURKA; AZI2; B3GALT4; B3GALT6; B3GAT3; BABAM1; BACE1; BAD; BAG6; BANF1; BATF2; BCAT2.
ELK1 controls expression of BCKDHA; BCL2L1; BECN1; BIN3; BLM; BLZF1; BMP2K; BNIP2; BRCC3; BRME1; BTAF1; BTBD1; BTBD16; BUD31; BZW2; C12orf57; C14orf119; C18orf21; C19orf47; C1QBP; C1orf122; C1orf210; C1orf50; C22orf23; C2orf42.
ELK1 controls expression of C2orf49; C3orf38; C6orf47; C6orf89; C9orf40; CAAP1; CALU; CAP1; CAPZA1; CARF; CARS1; CAST; CBARP; CBL; CBLB; CBLL1; CBX8; CCAR2; CCDC171; CCDC25; CCDC28A; CCDC47; CCDC71; CCDC85B; CCDC88B.
ELK1 controls expression of CCND2; CCNDBP1; CCNT1; CCP110; CCT7; CCZ1B; CD2BP2; CD37; CDC123; CDC26; CDC37; CDC45; CDCA3; CDK13; CDX2; CELF1; CENPO; CENPQ; CEP164; CEP41; CEP44; CEP55; CES2; CETN3; CFAP298.
ELK1 controls expression of CFAP36; CFAP57; CFL1P1; CGGBP1; CHERP; CHID1; CHMP1B; CHMP2A; CHN2; CHORDC1; CHPF; CHRNA1; CHUK; CIAO1; CIAO2B; CIP2A; CITED2 [PMID 16740701]; CKS1B; CLASP1; CLASRP; CLCN2; CLDN5; CLDN7; CLEC18C; CLINT1.
ELK1 controls expression of CLMN; CLN3; CLN5; CMTR2; CNOT10; CNOT3; CNOT6L; CNPY3; CNST; CNTROB; COG3; COG4; COG7; COMMD5; COMMD6; COPE; COPS3; COPS7A; COPS7B; COQ8B; CORO1C; CORO6; COX15; COX17; COX5B.
ELK1 controls expression of COX6A1; COX6B1; COX8A; CPEB4; CPSF3; CPSF7; CPT2; CRB3; CRCP; CREBZF; CRK; CRTC2; CSAD; CSF3; CSGALNACT2; CSNK1E; CSNK2B; CSTF1; CSTF2T; CSTF3; CTNNBL1; CTPS2; CTR9; CTSK; CTTNBP2NL.
ELK1 controls expression of CUL7; CUTC; CWC15; CWC25; CXCR5; CXXC1; CYB561D2; CYB5D2; CYB5R4; DAB2IP; DAGLA; DBR1; DCAF1; DCAF10; DCAKD; DCDC1; DCLRE1C; DCP1A; DCTN5; DCUN1D3; DDHD1; DDIAS; DDIT3; DDOST; DDX1.
ELK1 controls expression of DDX39B; DDX42; DDX47; DDX49; DDX5; DDX50; DDX55; DGKA; DGKZ; DGUOK; DHX15; DHX30; DHX36; DHX37; DHX40; DHX57; DHX8; DIABLO; DIAPH1; DLST; DLX4; DMTF1; DNAI1; DNAI4; DNAJA1.
ELK1 controls expression of DNAJA2; DNAJB1; DNAJB5; DNAJB9; DNAJC1; DNAJC14; DNAJC7; DNMT1; DNTTIP1; DOK1; DPCD; DPH2; DPM1; DPP3; DPP8; DR1; DSCAML1; DYNC2I2; DYNLT2; DZIP3; E2F4; EAF1; EAPP; EBNA1BP2; EDC4.
ELK1 controls expression of EDEM3; EDRF1; EEF1B2; EEFSEC; EFL1; EFNA5; EFTUD2; EGFL7; EGR1 [PMID 2072895, 2109185, 2189103, 3127059, 3672127, 7624335 and 20 more]; EGR2 [PMID 2072895, 2109185, 3127059, 3672127, 7624335, 8483478 and 11 more]; EHD4; EIF1AD; EIF2AK1; EIF2B2; EIF2S1; EIF3H; EIF3K; EIF3L; EIF3M; EIF4A1; EIF4G1; EIF5A; ELAVL1; ELAVL2; ELK3.
ELK1 controls expression of ELK4; ELMO1; ELP2; EME1; EMG1; EML2; EML3; EN1; ENDOV; ENOX2; ENPP1; ENTHD1; ENTPD8; EP300; EPHA2; EPN1; ERCC1; ERCC3; ERCC6; ERH; ERI1; ERI2; ESCO1; ESRRA; EVC2.
ELK1 controls expression of EVX1; EXOC5; EXOSC3; EXOSC5; EXTL2; F11R; FAF2; FAM110A; FAM120A; FAM120AOS; FAM174A; FAM200A; FAM210A; FAM219A; FAM98B; FANCD2; FANCF; FASTKD5; FBXL6; FBXL8; FBXL9P; FBXO22; FBXO3; FBXO33; FBXO36.
ELK1 controls expression of FBXO38; FBXO8; FBXW9; FCF1; FDXR; FERMT3; FEZF2; FIBP; FKBPL; FMR1; FN1; FNDC8; FNTA; FOS [PMID 1310326, 7588619, 7889942, 8007980, 8262053, 8386592 and 9 more]; FOXH1; FOXN3; FOXRED1; FRS2; FURIN; FUT8; FUZ; FYN; GABARAPL2; GABRA1; GALNT10.
ELK1 controls expression of GAPDH; GAR1; GART; GCC2; GCOM1; GDE1; GEN1; GFI1; GFUS; GGA1; GGNBP2; GGT7; GIT2; GJB1; GK; GLE1; GMIP; GMPR2; GNAI3; GNL2; GNL3L; GOLGA1; GOLGA3; GON4L; GOSR2.
ELK1 controls expression of GPA33; GPANK1; GPATCH2; GPATCH2L; GPN2; GPR137; GPR155; GRB2; GRIPAP1; GRPEL2; GRWD1; GSE1; GSKIP; GSPT1; GTF2A1; GTF2A2; GTF3C1; GTF3C2; GTSF1; HARS1; HARS2; HAT1; HBP1; HCCS; HDAC10.
ELK1 controls expression of HEATR6; HELZ2; HERC4; HERPUD2; HIF1AN; HIKESHI; HIRA; HIRIP3; HMG20A; HMGA1; HNRNPD; HNRNPH1; HPS1; HPS3; HSP90AB1; HSP90B1; HSPA4; HSPB2; HSPH1; HYPK; ID3; IER2; IFI30; IL17RA; IL23A.
ELK1 controls expression of IL2RG; IL7R; IMMT; IMP3; ING2; ING4; INIP; INO80; INO80B; INO80E; INSIG2; INTS11; INTS3; INVS; IPO4; IPPK; IQCH; IQCK; IRF2; IRF2BP1; IRX3; ITFG1; ITGB1BP1; ITGB3BP; ITGB7.
ELK1 controls expression of ITM2C; ITPA; ITPKB; JADE1; JAG1; JAGN1; JOSD2; JPH4; KANSL3; KAT5; KAT7; KATNB1; KCNT2; KCTD13; KCTD5; KDF1; KDM3B; KDM4D; KDM5A; KDM6A; KIAA0825; KICS2; KIF4A; KIF9; KLF12.
ELK1 controls expression of KLHDC3; KLHL18; KLHL35; KMT5A; KNCN; KRIT1; KRR1; KRTCAP2; KTI12; KTN1; KXD1; KYAT1; LANCL3; LAS1L; LASP1; LCK; LCP1; LDAH; LDOC1; LEF1; LEPR; LEPROT; LEPROTL1; LIFR; LIMD1.
ELK1 controls expression of LIMD2; LIN28A; LINC01138; LINC01565; LINC03124; LLGL2; LLPH; LMAN2; LOXL3; LOXL4; LRATD2; LRP10; LRRC28; LRRC41; LRRC49; LRRFIP1; LRRFIP2; LSM4; LSR; LTB4R; LTN1; LTV1; LYL1; LYPLA2; LZIC.
ELK1 controls expression of LZTFL1; LZTS2; MAD2L1BP; MAGED2; MAP1B; MAP2K6; MAP3K11; MAP3K6; MAP4K1; MAP4K2; MAP4K3; MAPK14; MAPK8IP3; MAPKAP1; MAPKAPK2; MAPRE1; MARK2; MARK3; MASTL; MCL1 [PMID 26264181]; MCM7; MCM8; MCMBP; MCRS1; MCTS1.
ELK1 controls expression of MDM4; MEA1; MED14; MED15; MED30; MED8; MEF2B; MEIS1; MEIS2; METAP2; METTL5; METTL6; MFN1; MFSD5; MFSD9; MGAT2; MIEN1; MIER1; MINDY1; MINDY2; MINDY3; MKRN1; MKRN4P; MLEC; MLLT6.
ELK1 controls expression of MLYCD; MMUT; MOCS3; MON1B; MORC3; MORN2; MOSPD3; MPDU1; MRM1; MRPL13; MRPL27; MRPL3; MRPL33; MRPL40; MRPL43; MRPL49; MRPL52; MRPL54; MRPS10; MRPS18A; MRPS21; MSANTD2; MTA2; MTAP; MTBP.
ELK1 controls expression of MTCP1; MTERF1; MTF1; MTIF2; MTMR14; MTMR2; MTMR4; MTMR9; MTNAP1; MTPN; MTX2; MUCL3; MYG1; MYL12A; MYL6B; MYO19; NAA20; NAA50; NAA60; NAGK; NANS; NARS1; NASP; NCBP1; NCKAP1L.
ELK1 controls expression of NDN; NDUFS1; NECAP2; NEDD1; NEDD8; NF1; NFKBIB; NFS1; NFYA; NIF3L1; NIFK; NIPBL; NKAIN1; NKAPD1; NKIRAS2; NME7; NMNAT1; NMNAT2; NMT1; NOL12; NOL7; NOP53; NOSIP; NOSTRIN; NOVA1.
ELK1 controls expression of NPAT; NPRL2; NR1D1; NR1H2; NRAS; NRDC; NSMCE2; NSUN2; NTHL1; NUDC; NUDT12; NUDT21; NUDT22; NUDT5; NUDT6; NUP107; NUP155; NUP214; NUP37; NUTF2; NXT2; OARD1; ODF2; OGA; OGG1.
ELK1 controls expression of OLFM1; OPN1LW; OTUB1; OVCA2; P3H1; PABPC1; PABPC4; PACC1; PAF1; PAFAH1B2; PAIP2; PAK3; PALB2; PANK3; PARL; PARP11; PARP8; PARPBP; PARS2; PAX6; PCBP1; PCBP2; PCDH11X; PCDH11Y; PCED1A.
ELK1 controls expression of PCGF1; PCSK5; PCYT1A; PDAP1; PDCD6; PDE12; PDE5A; PDLIM1; PDLIM5; PDRG1; PDZRN4; PER1; PER2; PEX11A; PEX16; PEX2; PEX6; PFDN6; PGAM5; PGM3; PGS1; PHB2; PHC2; PHC3; PHF20L1.
ELK1 controls expression of PHF23; PHF5A; PHKB; PHTF1; PICK1; PIGC; PIGO; PIGT; PIGW; PIP4K2A; PITPNA; PITX2; PKN3; PLA2G6; PLEKHH2; PLK4; PLP2; PLXDC2; PMM2; PMPCB; POGZ; POLA1; POLD4; POLDIP2; POLH.
ELK1 controls expression of POLL; POLR1C; POLR2F; POLR2H; POLR2K; POLR2M; POLR3D; POLR3H; POMP; POU3F4; POU4F2; PPAN; PPHLN1; PPIE; PPIG; PPIL1; PPIL2; PPIL3; PPME1; PPP1CA; PPP1R11; PPP1R35; PPP2R2C; PPP2R3C; PPP3CB.
ELK1 controls expression of PPP4C; PRAC1; PRADC1; PRCP; PRDM1; PRDX5; PRELID1; PRG4; PRKAB1; PRKACB; PRKAG1; PRKAG2; PROSER1; PRPF18; PRPF19; PRPF4; PRPF6; PRRC2C; PSMA4; PSMA5; PSMA6; PSMB1; PSMB7; PSMC1; PSMC2.
ELK1 controls expression of PSMC4; PSMC6; PSMD12; PSMD13; PSME3; PSME3IP1; PTHLH; PTPN1; PTPN2; PTPN23; PTPRG; PTPRN; PTRH2; PUF60; PURB; PUS1; PYM1; PYROXD1; R3HCC1L; R3HDM1; RAB11B; RAB11FIP1; RAB24; RAB2A; RAB4B.
ELK1 controls expression of RAB5A; RAB5C; RAB7A; RAB8A; RABGEF1; RABGGTA; RAC1; RAD23A; RAD51D; RALGAPB; RAP2C; RAPH1; RASAL1; RAVER1; RB1CC1; RBBP4; RBBP5; RBBP6; RBCK1; RBM19; RBM22; RBM45; RBM6; RBMS2; RCSD1.
ELK1 controls expression of RELCH; RFC2; RFC4; RFXANK; RHOA; RHOJ; RHOQ; RHOV; RING1; RMND5B; RNF121; RNF13; RNF168; RNF185; RNF2; RNF20; RNF41; RNGTT; RNMT; RNPS1; ROM1; ROMO1; RPAP1; RPE; RPF1.
ELK1 controls expression of RPL11; RPL19; RPL26; RPL27; RPL28; RPL31; RPL32; RPL36AL; RPL37; RPL37A; RPL6; RPLP2; RPS14; RPS18; RPS19BP1; RPS25; RPS27L; RPS3; RPS3A; RPS5; RPS6; RPS6KA3; RPS6KC1; RRAS; RRP15.
ELK1 controls expression of RRP36; RRS1; RSPRY1; RSU1; RTF2; RTL9; RWDD2A; RWDD4; RXRB; SAMD10; SAMD8; SAP130; SAR1A; SART1; SASH3; SCAMP2; SCFD1; SCFD2; SCO1; SDF2; SDHAF2; SDHD; SDR42E1; SEC11A; SEC13.
ELK1 controls expression of SEC23IP; SEC24C; SEC31A; SEC61A1; SEMA3F; SEMA4A; SEMA4C; SENP7; SEPTIN10; SEPTIN7; SEPTIN9; SERTAD1; SETDB1; SF3A1; SF3A3; SF3B1; SF3B3; SF3B4; SFSWAP; SH2D3C; SH3GLB2; SHANK2; SHC1; SHLD1; SHQ1.
ELK1 controls expression of SIDT1; SIGIRR; SIPA1; SIRPA; SIRT2; SIRT3; SIRT6; SKP2; SLC12A2; SLC25A1; SLC25A14; SLC25A17; SLC25A20; SLC25A38; SLC25A4; SLC25A5; SLC30A7; SLC31A1; SLC35A5; SLC35B3; SLC35C2; SLC35F6; SLC36A1; SLC38A10; SLC39A11.
ELK1 controls expression of SLC39A6; SLC39A7; SLC39A9; SLC52A2; SLC7A10; SLC9A8; SLIRP; SLITRK1; SMARCAD1; SMC6; SMS; SMU1; SMUG1; SND1; SNF8; SNIP1; SNRNP27; SNRPB; SNRPE; SNTB2; SNX1; SNX12; SON; SOST; SOWAHC.
ELK1 controls expression of SOX15; SOX4; SP3; SPAG8; SPG21; SPRED2; SPSB2; SPTY2D1; SRBD1; SRD5A1; SRP14; SRP19; SRP54; SRPRA; SRSF4; SRSF6; SRSF9; SSBP1; SSU72; ST7L; STAG1; STAG2; STARD13; STAT4; STEEP1.
ELK1 controls expression of STIM1; STK10; STK4; STK40; STOML2; STPG2; STRN; STX10; STX12; STX19; STX4; STX5; STX6; STXBP2; SUGP1; SUGT1; SUMO1; SUPT16H; SUPT5H; SUPT6H; SUSD1; SYNJ1; SYNRG; SYT5; SYTL1.
ELK1 controls expression of SYVN1; SZT2; TADA3; TAF10; TAF11; TAF1B; TAF5; TAF5L; TAGLN2; TAOK1; TAOK2; TAX1BP1; TBC1D10C; TBC1D13; TBC1D17; TBC1D22A; TBC1D5; TBCC; TBCE; TBP; TBX6; TCEANC2; TCF7; TCOF1; TCTA.
ELK1 controls expression of TDRD3; TEAD3; TEFM; TENT2; TENT5A; TFAP2C; TFB2M; TFCP2; TGDS; TGFBR2; TGS1; THAP10; THAP11; THAP5; THG1L; THUMPD3; TIE1; TIGD1; TIGD4; TIGD6; TIMM10; TIMM10B; TIMM23; TIMM8B; TIMMDC1.
ELK1 controls expression of TIPRL; TLE4; TLK1; TM2D1; TM9SF1; TMBIM4; TMEM100; TMEM101; TMEM127; TMEM138; TMEM161B; TMEM167A; TMEM187; TMEM191A; TMEM199; TMEM208; TMEM230; TMEM33; TMEM53; TMEM59; TMEM62; TMEM68; TMEM9B; TMUB1; TMUB2.
ELK1 controls expression of TMX1; TNK2; TNKS2; TNNI2; TNPO3; TNRC6A; TOMM20; TOMM22; TOMM40; TOMM70; TP53; TPGS1; TPM3; TPX2; TRADD; TRAF7; TRAIP; TRAPPC1; TRAPPC10; TRAPPC11; TRAPPC4; TRIM11; TRIM39; TRIM41; TRIM44.
ELK1 controls expression of TRIM46; TRMO; TRMT1; TRMT10A; TRMT10B; TRMT112; TRMT6; TRO; TRPC4AP; TRPT1; TSC2; TSPAN31; TSTD2; TTC14; TTC23; TTF1; TTI2; TTPAL; TUBGCP4; TUFM; TWNK; TXLNG; TXNDC12; TYMP; U2AF2.
ELK1 controls expression of UBA1; UBA2; UBA5; UBAC1; UBE2D3; UBE2E3; UBE2F; UBE2L3; UBE2N; UBE2V2; UBE2Z; UBE4A; UBL5; UBLCP1; UBR1; UBR4; UBXN1; UFC1; UFD1; UFM1; UGGT1; UGGT2; UHMK1; ULK4; UNC13D.
ELK1 controls expression of UNC50; UQCRH; URM1; USB1; USE1; USF1; USP3; USP32; USPL1; UTP18; UTP3; UVRAG; UXT; VAC14; VASP; VCF1; VCL; VCPIP1; VEGFB; VMP1; VPS11; VPS13B; VPS16; VPS18; VPS26C.
ELK1 controls expression of VPS4B; VPS52; VPS53; VRK3; VTA1; WARS1; WAS; WASF2; WASHC4; WDFY4; WDR1; WDR35; WDR46; WDR48; WDR53; WDR55; WDR73; WDR74; WDR83OS; WDR90; WFDC2; WFDC3; WNT1; WRAP53; WRAP73.
ELK1 controls expression of WTAP; XAB2; XPO5; XRCC4; YARS1; YEATS2; YIPF1; YIPF3; YIPF5; YJU2B; YKT6; YME1L1; YRDC; YTHDF2; YTHDF3; YWHAB; YWHAE; ZBTB11; ZBTB12; ZBTB18; ZBTB3; ZBTB41; ZBTB43; ZBTB7B; ZBTB8OS.
ELK1 controls expression of ZBTB9; ZC3H13; ZCCHC7; ZCCHC9; ZCRB1; ZDHHC5; ZER1; ZFAND3; ZFP3; ZFP64; ZFYVE16; ZFYVE27; ZKSCAN5; ZKSCAN7; ZMYND8; ZNF112; ZNF180; ZNF184; ZNF205; ZNF22; ZNF22-AS1; ZNF23; ZNF24; ZNF322; ZNF35.
ELK1 controls expression of ZNF384; ZNF394; ZNF408; ZNF410; ZNF48; ZNF512; ZNF513; ZNF580; ZNF585A; ZNF585B; ZNF593; ZNF646; ZNF655; ZNF668; ZNF687; ZNF70; ZNF79; ZNFX1; ZNHIT2; ZPR1; ZRANB2; ZSCAN12; ZSCAN20; ZSCAN25; ZSCAN29.
ELK1 controls expression of ZSCAN31; ZSWIM8; ZZEF1.
ELK1 has its expression controlled by MYC; PAX3; PAX4; PCBP1; SP1.